Organism: Homo sapiens
Source: Enrichr library Rare Diseases AutoRIF ARCHS4 Predictions
Set type: genes associated with a disease
Resource: https://amp.pharm.mssm.edu/geneshot/

Genes (200):
NAGLU, SMG5, DNM2, TAOK2, XAB2, TFE3, HDAC10, INTS1, ANAPC2, NFE2L1, ARAP1, NCOR2, MED15, FBRS, SRRM2, ZNF316, STRN4, NUCB1, RRBP1, FOSL2, SYMPK, HNRNPUL1, RPS6KA4, FURIN, MYO18A,
CENPB, BAG6, H6PD, RAB35, SCRIB, STAT6, ALDH4A1, MGAT1, ANKRD52, EHBP1L1, MAPKAPK2, MGRN1, ANXA11, TLN1, TNRC18, SCAF1, KDM5C, NUMA1, REXO1, TMBIM1, ARFGAP1, CLCN7, AGPAT3, TTYH3, CNOT12,
LAMP1, RXRA, LRP10, CLPTM1, CEBPB, P4HB, PCNX3, TRIM25, GNAI2, CHPF2, SUN2, APH1A, TYK2, LRP1, SNRNP70, MIB2, LRP5, ARHGEF10L, PRKACA, TGFB1, USF2, SLC12A4, MGAT4B, SKI, TPCN1,
SBNO2, ZNF865, SEPTIN9, ISY1-RAB43, SLC38A10, SEC61A1, FLII, KMT2B, GAK, UPF1, TNS2, PKN1, CHMP4B, PPP6R1, PNPLA6, MAP3K11, RP11-958N24.1, INPPL1, IGF2R, DOT1L, PHRF1, SUPT6H, MLLT6, SH3BP5L, PPP6R2,
CLASRP, KDM2A, CTDSP1, PACS1, MYO1C, SBF1, ATXN2L, TIMP2, ENGASE, WDR81, ABCC1, NOP9, RAPGEF1, MAN2C1, MOGS, RUSF1, HNRNPUL2-BSCL2, AKT1, TNIP1, MAFK, NDST1, TGOLN2, PBX2, PARP10, SRCAP,
C4A, WDTC1, ERGIC1, LMF2, PLXND1, PIEZO1, ACIN1, ZC3H7B, LENG8, GNB2, SDF4, DVL3, MINK1, CLUH, PPP1R12C, LTBP3, TMEM259, ERF, SEC16A, ZDHHC5, RAB5C, SLC4A2, PKD1P1, COL18A1, SGSM2,
ATRN, KHNYN, BCL9L, LAMB2, HDAC7, ACADVL, ELF4, CAPNS1, GANAB, TBC1D9B, TBC1D2B, MYH9, ATN1, SIN3B, PRR12, ARHGEF11, PPP1R9B, ZMIZ2, PRRC2A, BTBD2, PLEKHM2, ACTN4, ZSWIM8, MST1, C8A,
PLXNB2, PRKCSH, ABCD1, CDC42BPB, MAPK8IP3, EML3, ARHGEF2, GRINA, NPLOC4, INF2, FLNA, CIC, LASP1, ATXN7L3, OGFR, TMEM63B, PTPN23, ZYX, BCL3, MPRIP, GRN, TMEM127, RP5-966M1.6, MYO9B, MAN2B1

Set: Insulin-like growth factor I deficiency
